THAP6 (THAP domain containing 6)
Homo sapiens, ChEA3 tissue library, breast

Content: genes co-expressed with the factor in samples of this tissue

Co-expressed genes (300):
MTO1, TMEM236, ALG11, ABRAXAS1, RP11-111M22.2, OLA1P3, TOGARAM2, GALR1, MCF2L2, CA5A, ZNF891, SLFN12L, AP4S1, RP11-169L17.3, PPP5D1P, DNAL1, ZNF383, HYKK, SLC4A5, PAAF1, CCDC125, RP11-74M13.4, RP11-455G16.1, UNC13C, SAG,
CYB5R4, KLRD1, CFAP221, RPS6KA5, FGF13, CYB5R5, ACBD7, CCDC30, AC156455.2, TMC2, RP11-10O17.1, HELB, TYW5, DPY19L2P2, SCAI, ZKSCAN3, ZNF850, ZNF765, TCAF2, CYP3A5, ZFP14, AC008072.1, ACOT11, ZNF674, ZNF670-ZNF695,
WDPCP, PUS7L, ZNF429, ZNF793, ZNF519, TMEM212, ZNF225, TMEM192, LRRC57, CHST6, INO80C, EFCAB11, TMEM116, CRYBB2P1, ZNF430, EYS, PCDHA4, SULT1B1, GADL1, RASEF, MYLK3, CCDC122, MORN3, MTRFR, ASB3,
GABPB2, HINFP, TBCK, CHRNA7, ZNF766, ZNF347, ABHD18, C2orf81, RP11-308D16.2, DCDC1, ZNF562, RP11-307A17.2, ZNF713, RP5-1000K24.2, ATP10B, ZNF506, CFAP69, C12orf60, HTN1, CACNB4, GSTO2, C5AR2, CCDC90B, ZNF619, LCLAT1,
CORIN, KIR3DX1, TPH2, NPFFR1, HSD17B2, ZNF283, SNX29P2, KSR2, C4orf36, PIGP, STK33, ZNF440, GSG1, CFAP92, ZNF471, NOS1, NPHP1, MEIOC, LRRTM4, KPNA5, CA5B, TVP23C, TBC1D32, ZNF154, FAM47E,
C4BPB, ZNF493, SCN3B, ORC4, ZNF716, HLA-L, IGFL4, FAM153B, CHST12, LINC00680, DRAXIN, SLC35E3, PPIP5K2, RNF125, ODF2L, KCTD19, GTF2IP7, FAM227A, LYRM7, ZNF280D, UEVLD, C2orf92, KCNV1, UNC80, CDKL5,
CSPG4P12, ANKRD36BP2, KLHL33, ATP6V0A2, NANOG, ZNF8, ZNF829, MPLKIP, XPNPEP3, TMEM67, RP11-646I6.3, RP11-153M7.3, RP11-484L7.2, GPR82, CAPS2, ADCY2, GPALPP1, RILPL2, APOL4, LINC02898, ATXN3, SSBP2, XKR9, FGGY, DDX25,
ZNF665, ZNF445, IDO2, WDR31, FRK, PATE4, ASPA, GLIPR1L2, GTF2IRD2, AL023806.1, PAPOLG, MOGAT3, RP11-44F14.1, CCL16, SMIM31, XRCC2, FBXO48, MITD1, IZUMO1, ATP6AP1L, POLR1HASP, TCEANC2, DRC8, SLC25A16, CDH8,
TMEM266, ZNF483, POU6F2, BLOC1S6, SLC7A14, EPPIN, UQCRHL, PARP15, AGBL2, TRMT9B, NOPCHAP1, DMAC2L, MORC4, XKR4, RAD51D, LHFPL5, NMNAT1, NPAP1, LRIG2, ADAM32, TIGD1, CCDC32, TMEM182, SLC27A5, INTU,
MIPOL1, CCDC169, FAM241A, ZNF396, TTC34, SCRN3, TEX9, ZNF675, CCDC144A, ZNF470, DNAJC24, DNAH9, AC008132.13, POU5F2, CTD-2311M21.2, CYSLTR1, GYG2P1, MRLN, WTIP, CTCFL, ZNF726, L2HGDH, CRPPA, RP1L1, CLNK,
PLEKHA5, ZNF419, PTCD2, ASTN2, AGBL4, PLCXD1, FSIP2, TCF23, ERVW-1, ZRANB3, ROCK1P1, SLC6A20, GRAMD4P3, METTL2B, SMIM8, YIPF4, SEC14L6, ZNF667, RPAP2, AC109486.1, RP5-1063M23.3, SHISA9, ZNF549, ATP9B, LINC02210,
SMAD2, ATP1A4, LRRC2, SLC26A8, C17orf75, CDH7, MED9, EFCAB5, FAM228B, CLN5, PCBD2, TMEM45A, KIF6, GEMIN6, PKD1L2, ZNF774, DELEC1, DLEU1, RAD9B, AGBL1, RDH16, OR7E94P, C12orf76, ZNF714, FBXL2
